Metarhizium rileyi: curated Gene Ontology annotations
Source: UniProt-GOA
Evidence codes: ISS sequence or structural similarity

cytoplasm (cellular component, GO:0005737)
- MSN2 (C2H2-type transcription factor MSN2): located in, ISS

nucleus (cellular component, GO:0005634)
- MSN2: located in, ISS
